Organism: Homo sapiens
Source: Probes & Drugs

Targets (21):
- ATP1A1 (ATPase Na+/K+ transporting subunit alpha 1): inhibitor; biochemical pActivity 6.54
- ATP1A2 (ATPase Na+/K+ transporting subunit alpha 2): biochemical pActivity 6.66
- ATP1A3 (ATPase Na+/K+ transporting subunit alpha 3): biochemical pActivity 6.66
- ATP1A4 (ATPase Na+/K+ transporting subunit alpha 4): inhibitor; biochemical pActivity 6.57; drug target
- ATP1B1 (ATPase Na+/K+ transporting subunit beta 1): inhibitor; biochemical pActivity 6.57; drug target
- ATP1B2 (ATPase Na+/K+ transporting subunit beta 2): inhibitor; biochemical pActivity 6.57; drug target
- ATP1B3 (ATPase Na+/K+ transporting subunit beta 3): inhibitor; biochemical pActivity 6.57; drug target
- FXYD2 (FXYD domain containing ion transport regulator 2): inhibitor; biochemical pActivity 6.57; drug target
- GLA (galactosidase alpha): biochemical pActivity 4.5
- LEF: biochemical pActivity 7.5
- LMNA (lamin A/C): biochemical pActivity 5.8
- PAX8 (paired box 8): cellular pActivity 6.38
- RECQL (RecQ like helicase): biochemical pActivity 5.4
- REP: biochemical pActivity 6.72
- RORC (RAR related orphan receptor C): biochemical pActivity 5.52; cellular pActivity 5.55
- SLCO1A4: cellular pActivity 6.84
- SLCO1B1 (solute carrier organic anion transporter family member 1B1): cellular pActivity 5.49
- SLCO1B3 (solute carrier organic anion transporter family member 1B3): cellular pActivity 4.88
- SLCO4C1 (solute carrier organic anion transporter family member 4C1): modulator
- STAT3 (signal transducer and activator of transcription 3): cellular pActivity 5.73
- TP53 (tumor protein p53): biochemical pActivity 6.75

Compound: digoxin
